Organism: Homo sapiens
Source: Harmonizome dataset Rummagene Transcription Factor Associations 2026
Set type: transcription factor
Association: gene-transcription factor associations from automated text-mining of biomedical literature
Measurement: association by text-mining

Genes (45):
- CCDC17 (coiled-coil domain containing 17)
- CUX1 (cut like homeobox 1)
- ETV4 (ETS variant transcription factor 4)
- FOXC2 (forkhead box C2)
- GATAD2A (GATA zinc finger domain containing 2A)
- GLIS3 (GLIS family zinc finger 3)
- GTF2IRD2B (GTF2I repeat domain containing 2B)
- HAND1 (heart and neural crest derivatives expressed 1)
- HIVEP2 (HIVEP zinc finger 2)
- HOXC13 (homeobox C13)
- HOXD9 (homeobox D9)
- KDM2A (lysine demethylase 2A)
- KDM5B (lysine demethylase 5B)
- KLF1 (KLF transcription factor 1)
- KLF8 (KLF transcription factor 8)
- MEIS2 (Meis homeobox 2)
- MLXIPL (MLX interacting protein like)
- MXD4 (MAX dimerization protein 4)
- NEUROG3 (neurogenin 3)
- OSR2 (odd-skipped related transciption factor 2)
- PBX3 (PBX homeobox 3)
- PURA (purine rich element binding protein A)
- SAFB (scaffold attachment factor B)
- SMAD1 (SMAD family member 1)
- SMAD3 (SMAD family member 3)
- SOX7 (SRY-box transcription factor 7)
- SRY (sex determining region Y)
- TEAD4 (TEA domain transcription factor 4)
- TSHZ1 (teashirt zinc finger homeobox 1)
- ZBTB2 (zinc finger and BTB domain containing 2)
- ZBTB3 (zinc finger and BTB domain containing 3)
- ZBTB38 (zinc finger and BTB domain containing 38)
- ZGPAT (zinc finger CCCH-type and G-patch domain containing)
- ZNF18 (zinc finger protein 18)
- ZNF251 (zinc finger protein 251)
- ZNF296 (zinc finger protein 296)
- ZNF354B (zinc finger protein 354B)
- ZNF513 (zinc finger protein 513)
- ZNF627 (zinc finger protein 627)
- ZNF764 (zinc finger protein 764)
- ZNF776 (zinc finger protein 776)
- ZNF778 (zinc finger protein 778)
- ZNF792 (zinc finger protein 792)
- ZNF846 (zinc finger protein 846)
- ZNF852 (zinc finger protein 852)

Gene set: PMC12464728-HSR2-8-e71283-s008.pdf-357-FOS_FOS
Study: PMC12464728
